MGI Mammalian Phenotype 2017
Organism: Mus musculus
Source: Enrichr
Each entry lists genes associated with a phenotype.

## MP:0011679 abnormal vomeronasal sensory neuron morphology
Genes: Kirrel3, Gng8, Fezf2

## MP:0011683 dual inferior vena cava
Genes: Dnah5, Dnah11, Plxnd1, Wdr62, Fuz, Drc1, Ift27

## MP:0011698 abnormal brown adipose tissue physiology
Genes: Fabp3, Kdm3a, Plin1, Ccny, Ripk1

## MP:0011699 abnormal brown adipose tissue thermogenesis
Genes: G0s2, Oma1, Prkg1

## MP:0011705 absent fibroblast proliferation
Genes: Sp2, Txnrd1, Myc, Map3k7, Dnm1l

## MP:0011707 impaired fibroblast cell migration
Genes: Cyld, Map3k1, Arpc3, Wdpcp, Zyx, Mtss1

## MP:0011711 impaired osteoblast differentiation
Genes: Sbno2, Gnptab, Tmem119, Ppard, Evc2, Runx2

## MP:0011723 ectopic neuron
Genes: Arfgef2, Dcc, Foxc1, B4gat1, Eml1

## MP:0011727 ectopic ovary
Genes: Bmp5, Ret, Dlg1, Tcf21, Mks1, Gli3

## MP:0011731 decreased myelin sheath thickness
Genes: Xk, Dst, Sh3tc2, Htt, Zfp24, mt-Nd6, Qki

## MP:0011743 abnormal Golgi apparatus morphology
Genes: Gorasp1, Uso1, Coro7

## MP:0011747 myelofibrosis
Genes: Clcn7, Ncor2, Stim1, Mir146, Arid4a, Gata1

## MP:0011751 abnormal X-Y chromosome synapsis during male meiosis
Genes: Brip1, M1ap, Terb1

## MP:0011753 decreased podocyte number
Genes: Ccni, Gdnf, Crim1

## MP:0011760 abnormal ureteric bud tip morphology
Genes: Emx2, Wnt11, Plxnb2, Spry1, Gfra1

## MP:0011772 genital tubercle hypoplasia
Genes: Cyp26a1, Wnt5a, Ror2

## MP:0011774 abnormal urinary bladder detrusor smooth muscle morphology
Genes: Cavin1, Cald1, TP63

## MP:0011797 blind ureter
Genes: Ret, Fmn1, Spry1, Dact1

## MP:0011799 increased urinary bladder weight
Genes: Cavin1, Cald1, Htr3a

## MP:0011816 decreased pre-pro B cell number
Genes: Tle4, Runx1, Rab17, Vamp3

## MP:0011820 decreased pancreatic beta cell proliferation
Genes: Dach1, Ppm1d, Hhip, Sgpp2, Hipk3, Mapk14

## MP:0011827 impaired neuron differentiation
Genes: Brinp1, Kdm2a, Usp22, Ebf2, Lemd2, Zfp521, Phox2b

## MP:0011843 abnormal kidney collecting duct epithelium morphology
Genes: Hsd17b2, Foxi1, Ank3, Wnt9b

## MP:0011854 cerebral edema
Genes: Slc1a2, Crim1, Srgap3, Aqp4

## MP:0011856 abnormal glomerular filtration barrier function
Genes: Magi2, Crim1, Grm1

## MP:0011862 decreased cranium length
Genes: Pfas, Cpap, Rps6ka3, Ptpn11, Sox9, Kras

## MP:0011868 podocyte microvillus transformation
Genes: Magi2, Wt1, Col4a3

## MP:0011871 podocyte hypertrophy
Genes: Magi2, Wt1, Col17a1, Nphs2, Rrm2b

## MP:0011882 enlarged duodenum
Genes: Tmem248, Nos1, Ap1m2

## MP:0011886 increased circulating lipase level
Genes: Pzp2, Vps13c, Slc40a1

## MP:0011890 increased circulating ferritin level
Genes: Ireb2, Tfr2, Fth1, Hamp, Slc40a1, Cp, Prkab1, Foxp2

## MP:0011896 increased circulating unsaturated transferrin level
Genes: Tmprss6, Gast, Cp

## MP:0011922 abnormal circulating osteocalcin level
Genes: Mgp, Crh, Tmem64

## MP:0011925 abnormal heart echocardiography feature
Genes: Ddr2, Uvrag, Jup, Stk39, Zfpm2

## MP:0011932 abnormal endocrine pancreas development
Genes: THUMPD3-AS1, Onecut1, Insm1, Mafb

## MP:0011951 increased cardiac stroke volume
Genes: Ckmt2, Akap12, Eln, Raf1

## MP:0011953 prolonged PQ interval
Genes: Arhgap33, Gja5, Klhdc2, Scn5a, Cacna1g, Nkx2-5, Carf

## MP:0011954 shortened PQ interval
Genes: Ghrhr, Sycp3, Cldn19, Sorbs2, Btbd9

## MP:0011957 decreased compensatory feeding amount
Genes: Mc3r, Pomc, Rcan2, Ubb, Npy1r, Galp, Magel2, Camkk2

## MP:0011962 increased cornea thickness
Genes: Foxc1, Mab21l1, Col4a2, Slc4a11, Otx1, Msx2, Mcph1

